# peroxisomal transport: decreased

Organism: Saccharomyces cerevisiae S288C
Source: Saccharomyces Genome Database phenotype annotations

Import of proteins into peroxisomes.

Genes whose perturbation gives this phenotype (42):
- GTA1 (Gta1p): null, systematic mutation set, import of a PTS1-containing reporter is reduced PMID:24722918
- SPT7 (SAGA histone acetyltransferase complex subunit SPT7): null, systematic mutation set, import of a PTS1-containing reporter is reduced PMID:24722918
- LOC1 (Loc1p): null, systematic mutation set, import of a PTS1-containing reporter is reduced PMID:24722918
- YLR358C (uncharacterized protein): null, systematic mutation set, import of a PTS1-containing reporter is reduced PMID:24722918
- PEX39 (peroxin PEX39): reduction of function, classical genetics, fails to restore the and the import of PTS2-containing proteins such as Pot1p and Gpd1p PMID:40739340; reduction of function, classical genetics, fails to restore the import of PTS2-containing proteins such as Pot1p and Gpd1p PMID:40739340
- NUP170 (Nup170p): null, systematic mutation set, import of a PTS1-containing reporter is reduced PMID:24722918
- DCV1 (Dcv1p): null, systematic mutation set, import of a PTS1-containing reporter is reduced PMID:24722918
- PEX17 (Pex17p): null, systematic mutation set, import of a PTS1-containing reporter is reduced PMID:24722918
- PEX7 (Pex7p): null, classical genetics, decreased import of thiolase into the peroxisome, resulting in cytosolic localization PMID:7957058; unspecified, classical genetics, impaired import of thiolase into the peroxisome, resulting in cytoplasmic localization PMID:7957058; reduction of function, classical genetics PMID:1356111
- EAF7 (Eaf7p): null, systematic mutation set, import of a PTS1-containing reporter is reduced PMID:24722918
- DJP1 (Djp1p): reduction of function, classical genetics, cytosolic mislocalization of peroxisomal matrix protein; 40-60% correct localization PMID:7507454
- PEX10 (ubiquitin-protein ligase peroxin 10): reduction of function, classical genetics PMID:1356111; null, systematic mutation set, import of a PTS1-containing reporter is reduced PMID:24722918
- PEX14 (Pex14p): null, systematic mutation set, import of a PTS1-containing reporter is reduced PMID:24722918
- PEX13 (peroxin PEX13): null, systematic mutation set, import of a PTS1-containing reporter is reduced PMID:24722918
- NUP60 (FG-nucleoporin NUP60): null, systematic mutation set, import of a PTS1-containing reporter is reduced PMID:24722918
- SPT4 (transcription elongation factor SPT4): null, systematic mutation set, import of a PTS1-containing reporter is reduced PMID:24722918
- PEX1 (AAA family ATPase peroxin 1): reduction of function, classical genetics, mild defect in the import of a PTS1-targeted cargo, assayed using a colorimetric peroxisome import r PMID:40158855
- PEX2 (ubiquitin-protein ligase peroxin 2): null, systematic mutation set, import of a PTS1-containing reporter is reduced PMID:24722918
- SWI3 (Swi3p): null, systematic mutation set, import of a PTS1-containing reporter is reduced PMID:24722918
- RRG1 (Rrg1p): null, systematic mutation set, import of a PTS1-containing reporter is reduced PMID:24722918
- PEX28 (Pex28p): null, systematic mutation set, import of a PTS1-containing reporter is reduced PMID:24722918
- UBC4 (E2 ubiquitin-conjugating protein UBC4): null, systematic mutation set, import of a PTS1-containing reporter is reduced PMID:24722918
- GCR2 (Gcr2p): null, systematic mutation set, import of a PTS1-containing reporter is reduced PMID:24722918
- PEX4 (E2 ubiquitin-protein ligase peroxin 4): null, systematic mutation set, import of a PTS1-containing reporter is reduced PMID:24722918
- SNF8 (ESCRT-II subunit protein SNF8): null, systematic mutation set, import of a PTS1-containing reporter is reduced PMID:24722918
- UBI4 (ubiquitin): null, systematic mutation set, import of a PTS1-containing reporter is reduced PMID:24722918
- SNF1 (AMP-activated serine/threonine-protein kinase catalytic subunit SNF1): reduction of function, classical genetics PMID:1356111
- DSK2 (ubiquitin domain-containing protein DSK2): repressible, systematic mutation set, import of a PTS1-containing reporter is reduced PMID:24722918
- PEX8 (Pex8p): null, classical genetics, cells shifted to oleic acid, cytosolic mislocalization of peroxisomal matrix proteins catalase, thiolase and Pcs60p PMID:10652355; reduction of function, classical genetics PMID:1356111; null, systematic mutation set, import of a PTS1-containing reporter is reduced PMID:24722918; 1 more
- NHP6B (high-mobility group nucleosome-binding protein): repressible, systematic mutation set, import of a PTS1-containing reporter is reduced PMID:24722918
- ICE2 (Ice2p): null, systematic mutation set, import of a PTS1-containing reporter is reduced PMID:24722918
- PEX11 (Pex11p): null, systematic mutation set, import of a PTS1-containing reporter is reduced PMID:24722918
- ENT4 (Ent4p): null, systematic mutation set, import of a PTS1-containing reporter is reduced PMID:24722918
- THR1 (homoserine kinase): null, systematic mutation set, import of a PTS1-containing reporter is reduced PMID:24722918
- LEO1 (Paf1-complex subunit LEO1): null, systematic mutation set, import of a PTS1-containing reporter is reduced PMID:24722918
- PEX3 (Pex3p): reduction of function, classical genetics PMID:1356111
- AIM44 (Aim44p): null, systematic mutation set, import of a PTS1-containing reporter is reduced PMID:24722918
- PEX5 (Pex5p): reduction of function, classical genetics PMID:1356111; null, systematic mutation set, import of a PTS1-containing reporter is reduced PMID:24722918; null, classical genetics, oleate-containing, diffuse cytoplasmic localization of an artificial PTS1 cargo protein, resulting from deficiencies in PMID:36122347; 2 more
- SIC1 (cyclin-dependent protein serine/threonine kinase inhibiting protein SIC1): null, systematic mutation set, import of a PTS1-containing reporter is reduced PMID:24722918
- PEX12 (ubiquitin-protein ligase peroxin 12): null, systematic mutation set, import of a PTS1-containing reporter is reduced PMID:24722918
- YPL068C (uncharacterized protein): null, systematic mutation set, import of a PTS1-containing reporter is reduced PMID:24722918
- PEX6 (AAA family ATPase peroxin 6): reduction of function, classical genetics PMID:1356111

Further genes annotated to more specific terms (2):
UBP15, DOA4

Child terms with annotated genes: peroxisomal transport: decreased (hydrogen peroxide) (2)
